Transcription factor: GFI1B (growth factor independent 1B transcriptional repressor)
Species: Homo sapiens
Database: ChEA3, GTEx co-expression library
Content: the 300 genes whose expression follows the factor's most closely across GTEx samples

Co-expressed genes (300):
GATA1, MFSD2B, HBA2, MPP1, R3HDM4, PRAM1, HBD, EPB42, GP9, GRAP2, HBB, HBM, CEACAM3, WAS, OR2W3, PF4, TRIM58, LINC00570, RHD, TRIM10, PSTPIP1, PTCRA, PADI4, HBA1, CEBPE,
PILRA, HCST, RHOG, GPSM3, NFE2, KLF1, ARRB2, MPIG6B, GRK6, FKBP8, TREML1, PGLYRP1, LYL1, TUBB1, VSTM1, APOBR, CFP, SIGLEC7, CD300C, AOAH, SHISAL2A, CR1L, SIGLEC5, IFIT1B, CD300LB,
FCN1, RNASEK, VAV1, BIN2, SPI1, FGD3, LY6G6F, LST1, PCED1B-AS1, RAC2, CEACAM21, RAB44, C19orf38, FMNL1, RIN3, CDA, SIRPB1, SNX20, OSCAR, TREM1, TAGAP, NCF1B, LILRB3, MEFV, TSPO2,
SH3BGRL3, PPBP, NCR1, NCF1, LSP1, TSPAN32, IL2RG, DOK2, TYROBP, ADGRE3, GMIP, DEDD2, LRRC25, FERMT3, ADAM8, ADGRG3, OAZ1, PELATON, SELPLG, CD300LF, TREML3P, NCF4, SLC25A37, TMEM86B, MYO1F,
NCF1C, CD300A, RELT, NCF2, LILRA1, RASGRP4, ARHGAP9, LILRA2, ZBP1, ZDHHC18, SIGLEC14, NPRL3, RGL4, ITGAM, QTGAL, CLEC4A, APBB1IP, RGS19, LINC00937, RHCE, TNFSF8, SHKBP1, CD33, LINC00528, BST1,
SPNS3, ITGB2-AS1, LINC00853, H2BC4, LCP2, DHX34, NHSL2, RNASE2, ARHGAP25, XKR8, PHOSPHO1, JAML, ZNF394, GPR141, CSF2RA, GP1BA, AHSP, HCK, ABCC13, GYPC, TMIGD2, ADIPOR1, TBC1D10C, DCAF12, GYPB,
DOK3, PIK3CG, IL12RB1, SIRPG, C3orf86P, PPCDC, SLC4A1, E2F2, RARA-AS1, CYTH4, LPAR2, ANXA2R, TMEM71, S100Z, SLC25A39, COTL1, ACAP1, CABP5, ICAM3, TBXAS1, PIK3R5, H2BC11, C1orf162, C5AR1, C5AR2,
FRAT2, AQP10, DPEP2, HCAR3, ARL11, LILRA6, SIGLEC9, CD101, LIMD2, CD244, UBASH3A, ARHGAP45, CYTIP, STXBP2, ITGB2, DEF6, NINJ1, CLC, CD40LG, ADAMTSL4-AS1, RNASE3, DDX11L10, TNFRSF10C, FUT7, FFAR2,
FAM117A, IGFLR1, ATOSB, SLA2, PEAK3, PRSS57, ITGA2B, CST7, DENND1C, DHRS13, IGSF6, CNPY3, RNF166, SENCR, LINC02273, MXD3, NINJ2, TGFB1, LILRB2, FYB1, ADGRE2, C16orf54, FCAR, CDKN2D, VNN3P,
RNF10, S1PR4, SCML4, GZMM, LAPTM5, SP110, UNC13D, FPR2, CD7, CPPED1, VASP, HMBS, RPS6KA1, BLVRB, APOBEC3A, PGS1, HLA-B, ADGRE5, SNAI3, UBALD2, CD2, USB1, TBC1D25, FBXO7, ZNF746,
FCER1G, CARD9, FOXP3, LINC02481, LRFN1, H3-3A, CD3D, RIPOR2, SMIM1, ADGRE1, HLA-G, SECTM1, H3C4, PLBD1, ANKRD55, HRH2, FGR, THEMIS2, CCR3, XPO6, AGTRAP, ARHGDIB, TANGO2, GPR132, SUPT4H1,
ZNF467, TRAF3IP3, SOWAHD, NCR3, B9D2, ARMH1, NLRP12, TREML2, C11orf21, ALAS2, NPL, BPGM, SIRPB2, RAB43, HLA-J, FAM157A, FCGR1A, FPR1, LITAF, MIIP, STK10, CCR1, NFE4, GPR84, CXCR1
